Disease: posterior polymorphous corneal dystrophy 2
Species: Homo sapiens
Database: Rat Genome Database disease ontology annotations
Description: A posterior polymorphous corneal dystrophy that has material basis in heterozygous mutation in the COL8A2 gene on chromosome 1p34.3.
Identifier: DOID:0110856
Synonyms: PPCD2
Parent terms: is a autosomal dominant disease; is a posterior polymorphous corneal dystrophy
Evidence codes: EXP inferred from experiment; IAGP association of genotype and phenotype

Genes annotated directly (1):
- COL8A2 (collagen type VIII alpha 2 chain): EXP from CTD; IAGP from OMIM; IAGP from ClinVar PMID:25741868; 1 more
